# Muscular Dystrophies, Limb-Girdle

Organism: Homo sapiens
Source: DisGeNET, curated associations
Class: Disease or Syndrome

Associated genes (32):
- LMNA (lamin A/C): score 0.70; CTD, GENOMICS_ENGLAND; 3 papers
- CAV3 (caveolin 3): score 0.60; CTD, GENOMICS_ENGLAND; 1 papers
- DES (desmin): score 0.60; CTD, GENOMICS_ENGLAND; 3 papers
- SGCG (sarcoglycan gamma): score 0.60; GENOMICS_ENGLAND; 0 papers
- MYOT (myotilin): score 0.60; CTD, GENOMICS_ENGLAND; 1 papers
- DAG1 (dystroglycan 1): score 0.50; GENOMICS_ENGLAND; 1 papers
- SGCA (sarcoglycan alpha): score 0.50; GENOMICS_ENGLAND; 0 papers
- TTN (titin): score 0.50; GENOMICS_ENGLAND; 1 papers
- POMT2 (protein O-mannosyltransferase 2): score 0.50; GENOMICS_ENGLAND; 0 papers
- FKRP (fukutin related protein): score 0.50; GENOMICS_ENGLAND; 0 papers
- ANO5 (anoctamin 5): score 0.50; GENOMICS_ENGLAND; 1 papers
- TRIM32 (tripartite motif containing 32): score 0.47; GENOMICS_ENGLAND; 0 papers
- HNRNPDL (heterogeneous nuclear ribonucleoprotein D like): score 0.45; GENOMICS_ENGLAND; 1 papers
- CRPPA (CDP-L-ribitol pyrophosphorylase A): score 0.45; GENOMICS_ENGLAND; 1 papers
- CAPN3 (calpain 3): score 0.40; GENOMICS_ENGLAND; 0 papers
- SGCB (sarcoglycan beta): score 0.40; GENOMICS_ENGLAND; 0 papers
- SGCD (sarcoglycan delta): score 0.40; GENOMICS_ENGLAND; 0 papers
- DYSF (dysferlin): score 0.40; GENOMICS_ENGLAND; 0 papers
- DNAJB6 (DnaJ heat shock protein family (Hsp40) member B6): score 0.40; CTD; 1 papers
- TCAP (titin-cap): score 0.39; GENOMICS_ENGLAND; 0 papers
- POMT1 (protein O-mannosyltransferase 1): score 0.39; GENOMICS_ENGLAND; 0 papers
- FKTN (fukutin): score 0.35; GENOMICS_ENGLAND; 0 papers
- POMGNT1 (protein O-linked mannose N-acetylglucosaminyltransferase 1 (beta 1,2-)): score 0.34; GENOMICS_ENGLAND; 0 papers
- PLEC (plectin): score 0.32; GENOMICS_ENGLAND; 0 papers
- DPM3 (dolichyl-phosphate mannosyltransferase subunit 3, regulatory): score 0.32; GENOMICS_ENGLAND; 1 papers
- POMK (protein O-mannose kinase): score 0.32; GENOMICS_ENGLAND; 1 papers
- POPDC1 (popeye domain cAMP effector 1): score 0.31; GENOMICS_ENGLAND; 1 papers
- LIMS2 (LIM zinc finger domain containing 2): score 0.31; GENOMICS_ENGLAND; 1 papers
- RAPSN (receptor associated protein of the synapse): score 0.30; GENOMICS_ENGLAND; 1 papers
- GNE (glucosamine (UDP-N-acetyl)-2-epimerase/N-acetylmannosamine kinase): score 0.30; GENOMICS_ENGLAND; 1 papers
- POMGNT2 (protein O-linked mannose N-acetylglucosaminyltransferase 2 (beta 1,4-)): score 0.30; GENOMICS_ENGLAND; 1 papers
- DOK7 (docking protein 7): score 0.30; GENOMICS_ENGLAND; 1 papers

UMLS: C0686353
